nuclear-transcribed mRNA catabolic process
Xenopus laevis, Gene Ontology annotations

The chemical reactions and pathways resulting in the breakdown of nuclear-transcribed mRNAs in eukaryotic cells.

Identifier: GO:0000956
Synonyms: nuclear mRNA breakdown; nuclear mRNA catabolism; nuclear mRNA degradation
Parent terms: is a mRNA catabolic process
Child terms with annotated genes: nuclear-transcribed mRNA catabolic process, nonsense-mediated decay (19); nuclear-transcribed mRNA catabolic process, deadenylation-dependent decay (14); nuclear-transcribed mRNA poly(A) tail shortening (2); deadenylation-dependent decapping of nuclear-transcribed mRNA (9); nuclear-transcribed mRNA catabolic process, deadenylation-independent decay (6); nuclear-transcribed mRNA catabolic process, non-stop decay (1); nuclear-transcribed mRNA catabolic process, no-go decay (1); nuclear mRNA surveillance (1)
Aspect: biological process
Evidence codes: IEA electronic annotation; ISS sequence or structural similarity

Genes annotated directly (1):
- rc3h1.L (ring finger and CCCH-type domains 1 L homeolog): acts upstream of or within, ISS

Genes annotated directly: acts upstream of or within, IEA (10):
xrn1.L, xrn1.S, dis3l2.S, lsm4.S, lsm4.L, dis3.L, dis3l2.L, lsm7.S, lsm1.S, lsm1.L

Further genes annotated to more specific terms (36):
dxo.L, smg6.L, upf1.S, zfp36l2.L, pan3.L, skic8.L, dcp2.S, zfp36l2.S, pnrc2.S, upf3b.L, smg8.S, patl2.L, dcps.L, pym1.L, edc3.L, smg8.L, edc4.L, smg1.S, upf1.L, smg9.S, dcp2.L, dcp1a.S, pnrc2.L, upf2.L, dcp1a.L,
pan3.S, upf3b.S, upf2.S, pelo.L, dcp1b.L, ncbp2.L, upf3a.L, edc3.S, dcp1b.S, patl1.L, edc4.S
